Disease: Valvular disease
Species: Homo sapiens
Database: DisGeNET, all sources
UMLS: C3258293
Class: Disease or Syndrome

Score below 0.1, mostly text-mined (10):
FBN1, IDUA, MMP2, MMP9, NPPB, RPS27, TIMP1, TIMP2, TTK, MPEG1
